PMC10604974__F2
Homo sapiens, Harmonizome dataset PFOCR Pathway Figure Associations 2024

Autophagy in viral infection (Pathway Figure Optical Character Recognition, )

Study: PMC10604974
Link: https://pfocr.wikipathways.org/figures/PMC10604974__F2.html
Set type: pathway
Association: protein-pathway associations extracted from figures in published literature
Measurement: association by literature curation

Genes (12):
- AMBRA1 (autophagy and beclin 1 regulator 1)
- ATG10 (autophagy related 10)
- ATG101 (autophagy related 101)
- ATG12 (autophagy related 12)
- ATG13 (autophagy related 13)
- ATG14 (autophagy related 14)
- ATG3 (autophagy related 3)
- ATG5 (autophagy related 5)
- ATG7 (autophagy related 7)
- MTOR (mechanistic target of rapamycin kinase)
- ULK1 (unc-51 like autophagy activating kinase 1)
- ULK2 (unc-51 like autophagy activating kinase 2)
